Organism: Mus musculus
Source: DoRothEA, low-confidence levels D and E
Confidence scale: A (highest, curated) to E (lowest, predicted from motifs or co-expression)

Confidence D, positive mode of regulation (459):
6430548M08Rik, Abca13, Abcb11, Abtb2, Acot7, Adam22, Adora2a, Adrb1, Aff1, Agpat3, Ahcyl2, Ahnak, Ak9, Akap13, Aldh1a2, Ambra1, Ampd3, Ank3, Ankrd11, Ankrd28, Ankrd44, Anks1b, Ano10, Anxa4, Apbb1ip,
Arhgap10, Arhgap15, Arhgap24, Arhgap25, Arhgap26, Arhgef28, Arhgef3, Arhgef37, Arid1b, Arid5b, Arl6ip5, Armc9, Arsb, Atg16l1, Atp8a1, Atxn7, Auts2, Bach1, Bach2, Bank1, Bbx, Bcar3, Bcas3, Bfsp2, Cab39,
Cacna1d, Cacnb4, Camkmt, Capzb, Carm1, Cbfa2t2, Cblb, Ccdc12, Ccdc141, Ccdc33, Ccdc88c, Ccny, Cdc42se2, Cdca7l, Cdk14, Cds2, Cdyl, Celf1, Cfap54, Chd7, Chd9, Clec16a, Clic5, Clmn, Clnk,
Clvs1, Cmip, Cntn4, Commd1, Commd1b, Cpne4, Cracd, Creb5, Crybg1, Ctnna1, Cux1, Cyth1, Daam1, Dapk2, Ddhd1, Ddx10, Dennd1a, Dennd2b, Dennd3, Depdc5, Dgkg, Dlgap1, Dlgap4, Dnah11, Dnmbp,
Dock10, Dock2, Dpf3, Dst, Dtnbp1, Dusp10, Dusp16, Dusp22, Dzip1l, Ebf1, Ece1, Eeig1, Efna5, Egln3, Egr2, Eif4g3, Elmo1, Entpd1, Ephb1, Erc1, Etl4, Ets1, Etv6, Evl, Exoc4,
Ext1, Fam107b, Fam78a, Farp2, Fbxw11, Fchsd2, Fgd3, Fgd4, Fggy, Fhad1, Fhod3, Flnb, Fnbp1, Fndc3b, Fnip2, Foxk1, Foxn3, Frmd4b, Frmpd2, Fryl, Fto, G3bp2, Galnt10, Galnt2, Galnt2l,
Garnl3, Gas7, Gatad2a, Gfod1, Glis3, Gmds, Gnb1, Gng2, Gpd2, Gpr141, Gprasp3, Gramd1b, Gramd2b, Grik4, Grm8, Gsap, Gse1, Hbs1l, Hdac9, Hecw2, Herc3, Hipk2, Hivep1, Hivep2, Hivep3,
Hk1, Hmgb1, Ikzf1, Inpp4a, Inpp5a, Inpp5b, Inpp5d, Ipcef1, Ipo7, Iqgap2, Iqsec1, Irf4, Itpkb, Itpr1, Itpr2, Jade1, Jmjd1c, Kat6b, Kcnma1, Kcnn3, Kdm2a, Kdm2b, Kdm4c, Ksr1, Lama3,
Large1, Ldlr, Limd1, Lims1, Litaf, Lrba, Lrch1, Lrrfip1, Lyn, Macf1, Macrod2, Mad1l1, Magi2, Map2, Map3k13, Map3k5, Map3k8, Map4, Mapkap1, Marchf1, Mast2, Mbnl1, Mbp, Mctp1, Me2,
Mef2c, Met, Mettl8, Mgat5, Mical3, Mideas, Mipep, Mpzl1, Mrtfa, Msi2, Mta3, Mthfd1l, Mtss1, Musk, Mycbp2, Myh9, Mylk3, Myo9b, Nbas, Ncald, Nck2, Ncoa2, Ncoa7, Ndst1, Ndufaf6,
Nedd4l, Nedd9, Nek6, Nek7, Nfatc2, Nfia, Nod1, Npas3, Nrcam, Nrxn1, Nup210, Nvl, Osbpl10, Osbpl3, Oxr1, Pacs1, Pacsin2, Pakap, Pam, Pard3, Pard6g, Parvb, Pbx3, Pcbp1, Pde1c,
Pde4b, Pde4d, Pdlim1, Pdzd2, Peak1, Pex5l, Pik3ap1, Pik3c3, Pik3r1, Pip4k2a, Pla2g4a, Plcg2, Pld1, Plekha2, Plxdc1, Plxnc1, Polr1a, Pou2f2, Ppp2r2a, Ppp2r5c, Pptc7, Prdm2, Prdm5, Prep, Prex1,
Prkcb, Prkce, Prkch, Prpf31, Prr5l, Psd3, Ptk2b, Ptp4a2, Ptpn13, Qtman, R3hdm1, Rab11fip1, Rab31, Rabgap1l, Rad51b, Ralgps1, Rap1gap2, Rapgef1, Rapgef5, Rapgef6, Rasa3, Rasgrp3, Rassf5, Rbm33, Rbm47,
Rbms3, Rbpj, Rcan3, Rere, Rftn1, Rfx3, Rgs3, Rgs9, Rhoh, Ric1, Rin3, Ror2, Rps6ka2, Rps6kc1, Rptor, Rreb1, Rtn4, Runx1, Ryr1, Ryr3, Samd12, Samsn1, Scml4, Sec24d, Sema4d,
Septin9, Sestd1, Setd2, Sez6l, Sfmbt1, Sgk1, Sgms1, Shroom3, Siah1a, Siah1b, Sipa1l1, Sipa1l3, Slain1, Slc1a2, Slc37a1, Slc39a11, Slc44a1, Slc7a7, Slc8a1, Smad3, Smarca2, Smarca4, Smarcc1, Smg6, Snd1,
Snx24, Snx25, Sorbs2, Sorcs1, Sorl1, Sort1, Sp100, Spata13, Spata21, Specc1l, Sptbn1, Srebf2, Srpk2, St3gal2, St6gal1, Stambpl1, Stard13, Stat3, Stim1, Stim2, Stk10, Strbp, Sub1, Susd6, Syne2,
Tacc1, Tbc1d14, Tbc1d2b, Tbc1d4, Tcf12, Tctn1, Tec, Tenm4, Thada, Themis2, Tiam2, Tjp2, Tln2, Tmcc1, Tmem117, Tmem131, Tmem131l, Tmem40, Tnfaip8, Tnks, Tnrc6b, Tns1, Tpd52, Tpk1, Tprg1,
Traf3ip3, Trak1, Trappc9, Trio, Ttc39c, Ube2e2, Ube2h, Ubr5, Uqcc1, Usp24, Usp4, Usp6nl, Usp7, Ust, Utrn, Vav2, Vgll4, Vmp1, Vopp1, Vps13d, Vps41, Wac, Wdfy1, Wwp2, Xylt1,
Zbtb20, Zbtb38, Zdhhc14, Zfat, Zfp365, Zfp407, Zfp532, Znrf1, Zpld1

Transcription factor: Terf1 (telomeric repeat binding factor 1)
